Organism: Schizosaccharomyces pombe
Source: PomBase single-locus phenotype annotations

Genes whose perturbation gives this phenotype (3):
- bqt1 (bouquet formation protein Bqt1): bqt1delta (deletion, microscopy) PMID:17632059
- cdc2 (cyclin-dependent protein kinase Cdk1/Cdc2): cdc2-asM17 (amino_acid_mutation, Knockdown, microscopy) PMID:22438582
- taz1 (telomere length regulator): taz1delta (deletion, microscopy) PMID:17632059

Phenotype: abnormal meiotic spindle pole body organization during meiosis I
A cell phenotype in which meiotic spindle pole body organization is abnormal during the first meiotic nuclear division. Meiotic spindle pole body organization is a process that results in the assembly, arrangement of constituent parts, or disassembly of the meiotic spindle pole body (SPB).
Identifier: FYPO:0006388
Synonyms: abnormal meiotic SPB organization during meiosis I; abnormal meiotic spindle pole body organisation during meiosis I; abnormal spindle pole body organization during meiosis I
Parent terms: is a abnormal spindle pole body organization
